Transcription factor: ZNF480 (zinc finger protein 480)
Species: Homo sapiens
Database: ChEA3 tissue library, hematopoietic
Content: genes co-expressed with the factor in samples of this tissue

Co-expressed genes (300):
AP002962.1, CCDC122, SYT5, TNFRSF19, AMN1, TCTN1, WFDC5, RP11-768G3.1, LARGE1, ZNF26, EXD1, NME7, INTU, MIPOL1, COMMD4, IGHVII-30-43, PNLIPRP1, TMEM212, CETN1, ADAMTS16, PDE4C, ZNF568, ADAMTSL3, POLN, KCNMB1,
RPAP2, DNAAF1, CFAP69, CIMIP5, MYLK3, CFAP251, ZNF429, TIGD1, SRCIN1, PSPN, RP11-440D17.2, CATIP, SLFN12L, FBLIM1, SSTR2, DZANK1, CHST9, FLACC1, TRIM60, KCNE4, AP3B2, FGF13, MOG, PECR, GTPBP10,
TMEM105, DEPDC1B, SLC4A8, ZNF471, LIPH, DNAH2, ZBTB8B, MGAT4C, C10orf67, TNFRSF9, EPPIN, C8orf34, SPTLC3, ZC3H11D, ETFBKMT, XAF1, ZNF556, ZNF37BP, GSDMB, DYNAP, CCDC90B, RGS8, SLC30A4, SCD5, SYTL2,
MORN1, MRLN, FCRL5, FADS6, SRD5A1, GTF2A1L, KIAA1328, GTSE1, PTPN3, EPHX4, CA5A, ADGRF1, RP11-536C10.3, SRARP, RP11-736G13.2, TEX9, ZNF714, LINC03052, FBXO48, RP11-432M8.6, LRP2, CTD-2521M24.4, FABP2, ZNF341, SLC25A15P2,
PEX13, STH, SLC36A2, GPR157, RP11-293B7.1, NEDD4, IL40, TPRXL, RP5-1193P9.4, FAM228B, ELOCP23, GINS3, ASTN2, FBXO15, SLC22A31, MICA, CFAP54, LRRC74B, RP11-51L5.1, POU5F2, TRAPPC3L, TRPM6, SIM1, KRTAP22-2, BICRA,
RP11-457I16.4, CTC-499B15.1, OR2T6, KRT18P46, GRAMD4P6, LYPD5, LHX9, FIGLA, KYNUP2, RP11-210L7.1, RP11-10I6.2, CHST12, FRK, SULT1B1, ACSM2A, RP11-1081K18.1, TAS2R1, MAGEB4, SGSM1, PRDM5, RP11-286N22.8, SHISA9, PATJ, ALKAL1, RP11-19N8.6,
TMEM45B, RP1L1, AC008265.2, RP11-586K12.5, CFAP221, CYP46A1, VGLL3, GTF2IP7, RP11-513D4.3, SLC47A1, CTRB1, CYP3A5, SLC35E3, OR2G3, CLN6, TXNDC2, ZNF37A, ADAM32, AC008072.1, CLN5, RP11-432M8.1, CACNA1A, RP11-252A24.2, WDPCP, TEX38,
SPATA6L, RP11-56L13.4, ASPA, COPS7B, STMN1P2, AL360294.1, GJC1, SPTBN4, MTRFR, YIPF4, OOEP, NOPCHAP1, FTLP3, CTD-2542C24.2, TTC7B, ZNF713, ZNF554, ELMOD3, EFCAB3, IZUMO2, CENPUP1, SERAC1, AC004953.1, CDC27P1, WTIP,
PCDHA4, AC016712.1, EFCAB10, CNTNAP3B, HOXB7, GTF2H2B, CTCFL, ITPRID1, RP11-537E18.1, ADGRE1, AC008914.1, RIMS1, RP11-787P24.4, RP1-69B13.2, RP11-119H12.5, BNIP3P4, TRAV11, MALL, SLC2A11, PPP1R26P2, THRSP, NR1I3, DLEC1, CROCCP3, GEMIN6,
RIMS2, ZNF571, RP11-7F17.1, XRCC2, UQCC5, FITM2, PATE4, FSIP2, CYP2C9, FCSK, OR52Y1P, SAG, SENP2, FNTA, CRHR2, AP4S1, CSTPP1, HELB, C2CD3, KYNU, PMS1, ARHGAP29, HSPE1P1, PDP2, RAD9B,
AGBL4, ART3, ADGRG2, TFPI, RP1-274L7.4, DNM1P46, PEX11A, MAEL, APLP1, RHBDL2, HYDIN, ZNF426, SZT2, PGBP, SPOCD1, SERPINA10, IRAK1BP1, FAM177A1, ZNF382, TRUB2, AC010980.2, SCN3B, LGALS4, NUDT9, RP11-1348G14.1,
ANKRD30B, OAZ3, IL23R, INTS6P1, CCDC125, GPR83, SLCO1B1, CP, RP11-424I3.1, ZNF414, APCDD1, CDKL5, KIF6, CNKSR3, PDCD6IPP2, SLC13A5, FOXP1, HTRA4, RP11-307A17.2, TMC2, RP11-983C2.1, EFHC1, RPS28P1, CHN2, TIPE3
